RNA polymerase II CTD heptapeptide repeat phosphatase activity
Macaca mulatta, Gene Ontology annotations

Catalysis of the reaction: RNA polymerase II large subunit CTD heptapeptide repeat--phospho-L-serine/threonine (consensus YSPTSPS) + H2O = RNA polymerase II large subunit + phosphate.

Identifier: GO:0008420
Synonyms: CTD phosphatase activity; RNA polymerase II carboxy-terminal domain phosphatase activity
Parent terms: is a protein serine/threonine phosphatase activity; is a RNA polymerase II CTD heptapeptide repeat modifying activity
Child terms with annotated genes: RNA polymerase II CTD heptapeptide repeat S5 phosphatase activity (1)
Aspect: molecular function
Evidence codes: IBA biological aspect of ancestor; IEA electronic annotation

Genes annotated directly (7):
- A0A5F7ZIA4: enables, IBA
- CTDP1 (CTD phosphatase subunit 1): enables, IEA; IBA
- CTDSPL (CTD small phosphatase like): enables, IEA; IBA
- CTDSP2 (CTD small phosphatase 2): enables, IEA; IBA
- LOC693756 (RNA polymerase II subunit A C-terminal domain phosphatase SSU72 like protein 2): enables, IBA
- SSU72 (SSU72 homolog, RNA polymerase II CTD phosphatase): enables, IBA; IEA
- RPAP2 (RNA polymerase II associated protein 2): enables, IBA; IEA

Genes annotated directly: enables, IEA (5):
RPRD1B, SLC11A1, RPRD1A, CTDSPL2, CTDSP1

Further genes annotated to more specific terms (1):
- PPP1CA (protein phosphatase 1 catalytic subunit alpha)
